Structure: adult prothoracic segment
Species: Drosophila melanogaster
Database: Alliance of Genome Resources curated wild-type expression
Description: Any prothoracic segment of the adult.
Identifier: FBbt:00003020
Synonyms: prothorax; t1; thoracic segment 1
Parent terms: is a prothoracic segment; is a adult thoracic segment
Child terms with annotated genes: adult cervical nerve (1); adult prothoracic sensillum (22); neck (2); adult external prothorax (1); prothoracic leg (79); adult chordotonal organ of prothoracic segment (5); adult prothoracic leg nerve (1); somatic muscle of prothorax (8); adult prothoracic neuromere (1)

Genes expressed here (6):
- Gr32a (Gustatory receptor 32a): (adult stage, in situ reporter) PMID:26279475
- Gr5a (Gustatory receptor 5a): (adult stage, in situ reporter) PMID:26279475
- Poxn (Pox neuro): (adult stage, in situ reporter) PMID:26279475
- ppk23 (pickpocket 23): (adult stage, in situ reporter) PMID:26279475
- ppk25 (pickpocket 25): (adult stage, in situ reporter) PMID:26279475
- smid (smallminded): (adult stage, in situ reporter) PMID:8788252

Further genes annotated to more specific terms (82):
NaCP60E, VGlut, CheA29a, Gr64f, Ir47a, Gr39b, Gr22c, Gr59a, CheB93a, Obp57d, CheB42b, Ir94h, Gr28b, stan, Pak, Gr64e, Ir7a, dsx, grn, lncRNA:sphinx, Syt1, GluRIIA, CheB53a, Ir62a, Gr61a,
CheB53b, fkh, Gr28a, Gr43a, fru, Tmc, pain, CheB74a, Gr93b, Ir56d, Obp19d, Gr36a, Ir52c, CheB38b, Gr22d, CheB42a, Gr64c, Desi, Ir52a, CheB38a, Ir52e, Gyc89Db, Gr59d, ppk11, ap,
Gr33a, Fas2, Ir52d, Obp57e, ds, Gr68a, CheB42c, ppk19, shg, Ir20a, ppk13, Scr, unc-4, cato, Gr8a, Sh, Gr66a, Gr58c, Gr39a, Gr22e, Gr98d, Gr22b, CheB93b, Ir76b, Cyp4d21,
dlg1, Gr89a, Csp, CheB38c, sens, ato, Ir56b
